# ubiquitin protein ligase activity

Organism: Dictyostelium discoideum
Source: Gene Ontology annotations
Aspect: molecular function
Evidence codes: IBA biological aspect of ancestor; IDA direct assay; IEA electronic annotation; ISS sequence or structural similarity; TAS traceable author statement

Catalysis of the transfer of ubiquitin to a substrate protein via the reaction X-ubiquitin + S = X + S-ubiquitin, where X is either an E2 or E3 enzyme, the X-ubiquitin linkage is a thioester bond, and the S-ubiquitin linkage is an amide bond: an isopeptide bond between the C-terminal glycine of ubiquitin and the epsilon-amino group of lysine residues in the substrate or, in the linear extension of ubiquitin chains, a peptide bond the between the C-terminal glycine and N-terminal methionine of ubiquitin residues.

Genes annotated directly (7):
- anapc10 (anaphase promoting complex subunit 10): contributes to, IBA
- DDB_G0290971 (hypothetical protein): enables, TAS PMID:37070811
- DDB_G0292642 (hypothetical protein): enables, IEA; ISS; IBA
- mip1-1 (MEK1 interacting protein 1): enables, IDA (has input mekA) PMID:12062087; IBA
- mip1-2 (MEK1 interacting protein 1): enables, IDA (has input mekA) PMID:12062087; IBA
- rbrA (C3HC4-type zinc finger-containing protein): enables, IEA; ISS; IBA
- rnf160 (RING zinc finger-containing protein): enables, IEA; ISS; IBA

Genes annotated directly: enables, IEA; IBA (47):
- anapc11 (anaphase promoting complex subunit 11)
- bre1 (RING zinc finger-containing protein)
- cnrK (RING zinc finger-containing protein)
- DDB_G0267718 (hypothetical protein)
- DDB_G0268546 (hypothetical protein)
- DDB_G0269498 (hypothetical protein)
- DDB_G0269704 (hypothetical protein)
- DDB_G0270130 (hypothetical protein)
- DDB_G0270432 (hypothetical protein)
- DDB_G0270568 (hypothetical protein)
- DDB_G0271956 (IBR zinc finger-containing protein)
- DDB_G0272202 (C2H2-type zinc finger-containing protein)
- DDB_G0275145 (hypothetical protein)
- DDB_G0275171 (hypothetical protein)
- DDB_G0275581 (hypothetical protein)
- DDB_G0276047 (hypothetical protein)
- DDB_G0277577 (hypothetical protein)
- DDB_G0278501 (hypothetical protein)
- DDB_G0278981 (TRIAD1 protein)
- DDB_G0279003 (hypothetical protein)
- DDB_G0280089 (hypothetical protein)
- DDB_G0280457 (hypothetical protein)
- DDB_G0281657 (hypothetical protein)
- DDB_G0283425 (hypothetical protein)
- DDB_G0283475 (hypothetical protein)
- DDB_G0283939 (hypothetical protein)
- DDB_G0283983 (filamin/ABP280 repeat-containing protein)
- DDB_G0284325 (hypothetical protein)
- DDB_G0284853 (B-box zinc finger-containing protein)
- DDB_G0285063 (hypothetical protein)
- DDB_G0285333 (hypothetical protein)
- DDB_G0285705 (RING zinc finger-containing protein)
- DDB_G0285763 (hypothetical protein)
- DDB_G0286289 (hypothetical protein)
- DDB_G0287221 (armadillo repeat-containing protein)
- DDB_G0287799 (RING zinc finger-containing protein)
- DDB_G0287847 (hypothetical protein)
- DDB_G0287859 (Zinc finger, N-recognin domain-containing protein)
- DDB_G0288093 (RING zinc finger-containing protein)
- DDB_G0288453 (hypothetical protein)
- DDB_G0288473 (hypothetical protein)
- DDB_G0288683 (hypothetical protein)
- DDB_G0291011 (hypothetical protein)
- DDB_G0292128 (hypothetical protein)
- nosip (hypothetical protein)
- ppil2 (Ubox domain-containing protein)
- ube3a (ubiquitin-protein ligase E3A)

Genes annotated directly: enables, IBA (27):
rbx1, DDB_G0283893, DDB_G0281929, rnf10, DDB_G0278859, amfr, DDB_G0282479, DDB_G0281183, DDB_G0276793, DDB_G0282947, DDB_G0285987, DDB_G0277053, DDB_G0281595, DDB_G0289043, DDB_G0270200, DDB_G0293132, DDB_G0278979, DDB_G0281777, DDB_G0292744, DDB_G0280007, DDB_G0273643, DDB_G0279589, DDB_G0281679, DDB_G0273381, DDB_G0291612,
DDB_G0287171, DDB_G0282391

Genes annotated directly: enables, IEA; ISS (4):
- wdr24 (WD40 repeat-containing protein)
- pex10 (RING zinc finger-containing protein)
- pex2 (RING zinc finger-containing protein)
- prp19 (WD40 repeat-containing protein)

Genes annotated directly: enables, IEA (15):
- cblA-1 (EF-hand-like domain-containing protein)
- cblA-2 (EF-hand-like domain-containing protein)
- DDB_G0274829 (hypothetical protein)
- DDB_G0276527 (CAMKL family protein kinase)
- DDB_G0276809 (hypothetical protein)
- DDB_G0278761 (NF-X1-type zinc finger-containing protein)
- DDB_G0279231 (hypothetical protein)
- DDB_G0279263 (hypothetical protein)
- DDB_G0281181 (hypothetical protein)
- DDB_G0282185 (RING zinc finger-containing protein)
- DDB_G0286931 (hypothetical protein)
- maea (CT11-RanBPM domain-containing protein)
- nosA (U box domain-containing protein)
- rad18 (C3HC4-type zinc finger-containing protein)
- ubr7 (ubiquitin protein ligase E3 component n-recognin 7)

Identifier: GO:0061630
Synonyms: protein ubiquitination activity; ubiquitin ligase activity
Parent terms: is a ubiquitin-protein transferase activity; is a ubiquitin-like protein ligase activity
Child terms with annotated genes: ubiquitin-ubiquitin ligase activity (2)
